Organism: Homo sapiens
Source: TransmiR v3, ChIP-seq

Level 1: binding at a predicted promoter (184):
hsa-let-7a-2, hsa-mir-100, hsa-mir-10396a, hsa-mir-10396b, hsa-mir-10401, hsa-mir-10522, hsa-mir-10526, hsa-mir-10a, hsa-mir-11399, hsa-mir-11401, hsa-mir-1181, hsa-mir-1200, hsa-mir-12114, hsa-mir-12126, hsa-mir-12128, hsa-mir-12136, hsa-mir-1224, hsa-mir-1225, hsa-mir-1228, hsa-mir-1229, hsa-mir-1233-2, hsa-mir-1234, hsa-mir-1237, hsa-mir-1238, hsa-mir-1258,
hsa-mir-125b-1, hsa-mir-1267, hsa-mir-1268a, hsa-mir-1284, hsa-mir-1289-1, hsa-mir-1290, hsa-mir-1302-3, hsa-mir-132, hsa-mir-1322, hsa-mir-137, hsa-mir-139, hsa-mir-1469, hsa-mir-181c, hsa-mir-181d, hsa-mir-195, hsa-mir-197, hsa-mir-212, hsa-mir-22, hsa-mir-2682, hsa-mir-3122, hsa-mir-3128, hsa-mir-3146, hsa-mir-3155a, hsa-mir-3158-2, hsa-mir-3179-1,
hsa-mir-3179-2, hsa-mir-3179-3, hsa-mir-3179-4, hsa-mir-3180-5, hsa-mir-3183, hsa-mir-3185, hsa-mir-3200, hsa-mir-320b-2, hsa-mir-330, hsa-mir-3529, hsa-mir-3615, hsa-mir-3648-1, hsa-mir-3648-2, hsa-mir-3664, hsa-mir-3666, hsa-mir-3679, hsa-mir-3686, hsa-mir-371b, hsa-mir-3925, hsa-mir-4256, hsa-mir-4267, hsa-mir-4323, hsa-mir-4421, hsa-mir-4434, hsa-mir-4443,
hsa-mir-4450, hsa-mir-4478, hsa-mir-4492, hsa-mir-449a, hsa-mir-449b, hsa-mir-449c, hsa-mir-4517, hsa-mir-4530, hsa-mir-4531, hsa-mir-4640, hsa-mir-4663, hsa-mir-4666a, hsa-mir-4672, hsa-mir-4681, hsa-mir-4687, hsa-mir-4695, hsa-mir-4706, hsa-mir-4714, hsa-mir-4729, hsa-mir-4731, hsa-mir-4739, hsa-mir-4748, hsa-mir-4756, hsa-mir-4761, hsa-mir-4764,
hsa-mir-4771-2, hsa-mir-4787, hsa-mir-4796, hsa-mir-4797, hsa-mir-483, hsa-mir-497, hsa-mir-5008, hsa-mir-5009, hsa-mir-5087, hsa-mir-5094, hsa-mir-5186, hsa-mir-548aa-2, hsa-mir-548ac, hsa-mir-548ah, hsa-mir-548ai, hsa-mir-548ay, hsa-mir-548b, hsa-mir-548n, hsa-mir-548u, hsa-mir-548v, hsa-mir-5571, hsa-mir-5586, hsa-mir-568, hsa-mir-5689, hsa-mir-5708,
hsa-mir-5787, hsa-mir-592, hsa-mir-604, hsa-mir-605, hsa-mir-607, hsa-mir-6080, hsa-mir-611, hsa-mir-615, hsa-mir-638, hsa-mir-6500, hsa-mir-6506, hsa-mir-6508, hsa-mir-651, hsa-mir-6511b-1, hsa-mir-6724-1, hsa-mir-6724-2, hsa-mir-6724-3, hsa-mir-6724-4, hsa-mir-6730, hsa-mir-675, hsa-mir-6772, hsa-mir-6775, hsa-mir-6784, hsa-mir-6787, hsa-mir-6788,
hsa-mir-6793, hsa-mir-6805, hsa-mir-6813, hsa-mir-6823, hsa-mir-6826, hsa-mir-6827, hsa-mir-6828, hsa-mir-6829, hsa-mir-6842, hsa-mir-6844, hsa-mir-6845, hsa-mir-6861, hsa-mir-6862-2, hsa-mir-6871, hsa-mir-6872, hsa-mir-6881, hsa-mir-6887, hsa-mir-7109, hsa-mir-7152, hsa-mir-7153, hsa-mir-759, hsa-mir-760, hsa-mir-7855, hsa-mir-7977, hsa-mir-8065,
hsa-mir-8067, hsa-mir-8070, hsa-mir-9-2, hsa-mir-9-3, hsa-mir-92b, hsa-mir-938, hsa-mir-942, hsa-mir-9898, hsa-mir-9900

Level 2: binding at a promoter supported by high-throughput data (47):
hsa-mir-4722, hsa-mir-4424, hsa-mir-4320, hsa-mir-7111, hsa-mir-6808, hsa-mir-8077, hsa-mir-1180, hsa-mir-3193, hsa-mir-29c, hsa-mir-1273d, hsa-mir-6879, hsa-mir-939, hsa-mir-3137, hsa-mir-3960, hsa-mir-4447, hsa-mir-1278, hsa-mir-3684, hsa-mir-6789, hsa-mir-3126, hsa-mir-4535, hsa-mir-6874, hsa-mir-2861, hsa-mir-4287, hsa-mir-6769a, hsa-mir-193a,
hsa-mir-365b, hsa-mir-30c-1, hsa-mir-30e, hsa-mir-3127, hsa-mir-6893, hsa-mir-6849, hsa-mir-1248, hsa-mir-147b, hsa-mir-4448, hsa-mir-6781, hsa-mir-1286, hsa-mir-484, hsa-mir-196b, hsa-mir-1227, hsa-mir-4725, hsa-mir-320a, hsa-mir-455, hsa-mir-29b-2, hsa-mir-4512, hsa-mir-6843, hsa-mir-3170, hsa-mir-3150a

Transcription factor: PDS5A (PDS5 cohesin associated factor A)
